ferric iron binding
Bos taurus, Gene Ontology annotations

Binding to a ferric iron ion, Fe(III).

Identifier: GO:0008199
Parent terms: is a iron ion binding
Aspect: molecular function
Evidence codes: IBA biological aspect of ancestor; IEA electronic annotation; ISS sequence or structural similarity

Genes annotated directly (2):
- ACP5 (acid phosphatase 5, tartrate resistant): enables, IBA
- MIOX (myo-inositol oxygenase): enables, ISS

Genes annotated directly: enables, IEA; IBA (13):
- G3MXN1
- LOC101905830 (ferritin heavy chain-like)
- LOC783993 (ferritin light chain)
- F1MUL1
- G3MWZ8
- G3N313
- FTMT (ferritin mitochondrial)
- FTL (ferritin light chain)
- LOC104970886 (ferritin light chain-like)
- FXN (frataxin)
- A0A3Q1MM35
- A0A3Q1NGZ9
- FTH1 (ferritin heavy chain 1)

Genes annotated directly: enables, IEA (7):
A0AAA9T9A8, LOC112445020, A0AAA9TZS7, A0ABI0NRW7, LOC107132075, A0AAA9T4U7, TF
